TG(20:1(11Z)/20:5(5Z,8Z,11Z,14Z,17Z)/22:5(4Z,7Z,10Z,13Z,16Z))
Homo sapiens, Harmonizome dataset HMDB Metabolites of Enzymes

Link: http://www.hmdb.ca/metabolites/HMDB50805
Set type: metabolite
Association: protein-metabolite associations by manual literature curation
Measurement: association by literature curation

Genes (34):
APOA1, APOA4, APOA5, APOB, APOC3, APOE, CD36, CEL, CES1, CETP, CPT1A, CPT1B, CPT2, DGAT1, DGAT2, LIPA, LIPC, LIPE, LIPF, LIPG, LPL, MGLL, MOGAT1, MOGAT2, MOGAT3,
MTTP, P4HB, PLB1, PNLIP, PNLIPRP1, PNLIPRP2, PNPLA3, PNPLA4, SLC27A1
